Gene list: ecscr
Organism: Homo sapiens
Source: Harmonizome dataset GeneRIF Biological Term Annotations
Set type: biological term
Association: gene-biological term associations from literature-supported statements describing functions of genes
Measurement: association by literature curation
endothelial cell surface expressed chemotaxis and apoptosis regulator. The protein encoded by this gene is primarily found in endothelial cells and blood vessels, where it is involved in cell shape changes and EGF-induced cell migration. It can enhance the activation of vascular endothelial growth factor receptor-2/kinase insert domain receptor and also promote the proteolysis of internalized kinase insert domain receptor. This gene may play a role in angiogenesis-related diseases. Alternative splicing results in multiple transcript variants. [provided by RefSeq, Jun 2014] (NCBI Entrez Gene Database, 641700)

Genes (2):
- ECSCR (endothelial cell surface expressed chemotaxis and apoptosis regulator)
- KDR (kinase insert domain receptor)
